Organism: Homo sapiens
Source: miEAA, miRWalk GO mature

microRNAs (127):
- hsa-miR-421
- hsa-miR-199b-5p
- hsa-miR-106a-5p
- hsa-miR-598-3p
- hsa-miR-128-3p
- hsa-miR-146b-5p
- hsa-miR-186-5p
- hsa-miR-22-3p
- hsa-miR-23a-3p
- hsa-miR-10b-5p
- hsa-miR-425-5p
- hsa-miR-215-5p
- hsa-miR-101-3p
- hsa-miR-106b-3p
- hsa-miR-2110
- hsa-miR-18a-5p
- hsa-miR-196a-5p
- hsa-miR-26a-5p
- hsa-miR-29a-3p
- hsa-miR-149-5p
- hsa-miR-652-3p
- hsa-miR-125b-5p
- hsa-miR-197-3p
- hsa-miR-127-3p
- hsa-miR-20a-5p
- hsa-miR-99b-5p
- hsa-miR-17-5p
- hsa-miR-24-3p
- hsa-miR-328-3p
- hsa-miR-92a-3p
- hsa-miR-20b-5p
- hsa-miR-19a-3p
- hsa-miR-9-5p
- hsa-miR-375-3p
- hsa-let-7e-5p
- hsa-let-7d-5p
- hsa-miR-148a-3p
- hsa-let-7b-5p
- hsa-miR-30a-5p
- hsa-miR-320a-3p
- hsa-miR-221-3p
- hsa-miR-210-3p
- hsa-miR-365a-3p
- hsa-miR-99a-5p
- hsa-miR-34a-5p
- hsa-miR-877-3p
- hsa-miR-326
- hsa-miR-133a-3p
- hsa-miR-1301-3p
- hsa-miR-423-3p
- hsa-miR-31-5p
- hsa-miR-30e-3p
- hsa-miR-424-5p
- hsa-miR-590-3p
- hsa-miR-19b-3p
- hsa-miR-519c-3p
- hsa-miR-625-5p
- hsa-miR-335-5p
- hsa-miR-218-5p
- hsa-miR-33a-5p
- hsa-miR-346
- hsa-miR-7-5p
- hsa-miR-877-5p
- hsa-miR-18a-3p
- hsa-miR-191-5p
- hsa-miR-92b-3p
- hsa-miR-100-5p
- hsa-miR-15b-5p
- hsa-miR-27a-3p
- hsa-miR-30b-5p
- hsa-miR-192-5p
- hsa-miR-449a
- hsa-miR-130b-5p
- hsa-miR-183-5p
- hsa-miR-17-3p
- hsa-miR-615-3p
- hsa-miR-222-3p
- hsa-miR-524-5p
- hsa-miR-193b-3p
- hsa-miR-181a-5p
- hsa-let-7f-5p
- hsa-miR-140-3p
- hsa-miR-124-3p
- hsa-miR-32-5p
- hsa-miR-107
- hsa-miR-373-3p
- hsa-miR-324-5p
- hsa-miR-125a-5p
- hsa-let-7a-5p
- hsa-miR-342-3p
- hsa-miR-296-3p
- hsa-miR-223-3p
- hsa-miR-29b-3p
- hsa-miR-214-3p
- hsa-miR-449b-5p
- hsa-miR-181b-5p
- hsa-let-7c-5p
- hsa-miR-93-5p
- hsa-miR-16-5p
- hsa-miR-671-5p
- hsa-miR-146a-5p
- hsa-miR-708-5p
- hsa-miR-148b-3p
- hsa-miR-1226-3p
- hsa-miR-155-5p
- hsa-miR-10a-5p
- hsa-miR-106b-5p
- hsa-mir-31
- hsa-miR-339-5p
- hsa-miR-132-3p
- hsa-miR-331-3p
- hsa-miR-484
- hsa-miR-1-3p
- hsa-miR-1296-5p
- hsa-miR-378a-5p
- hsa-miR-30a-3p
- hsa-miR-28-5p
- hsa-miR-98-5p
- hsa-miR-93-3p
- hsa-miR-21-5p
- hsa-miR-25-3p
- hsa-miR-30c-5p
- hsa-miR-140-5p
- hsa-miR-425-3p
- hsa-miR-26b-5p
- hsa-miR-138-5p
- hsa-miR-433-3p

microRNA set: GO0042826 histone deacetylase binding
